gamma-catenin binding
Mus musculus, Gene Ontology annotations

Binding to catenin complex gamma subunit.

Identifier: GO:0045295
Synonyms: plakoglobin binding
Parent terms: is a protein binding
Aspect: molecular function
Evidence codes: IBA biological aspect of ancestor; IEA electronic annotation; IPI physical interaction; ISO sequence orthology

Genes annotated directly (4):
- Ptprt (protein tyrosine phosphatase receptor type T): enables, IPI with Jup (has input Jup) PMID:16973135; IEA; ISO
- Apc2 (APC regulator of WNT signaling pathway 2): enables, IBA
- Ctnna1 (catenin alpha 1): enables, IEA; ISO
- Cdh2 (cadherin 2): enables, IEA; ISO

Genes annotated directly: enables, ISO (6):
Cdh1, Dsc3, Lef1, Ptprj, Ptprk, Tcf7l2

Genes annotated directly: enables, IBA; ISO (4):
Apc Dsg1a Dsg1b Dsg1c
